GO term: intracellular protein transmembrane transport
Species: Bos taurus
Database: Gene Ontology annotations
Description: The directed movement of proteins in a cell, from one side of a membrane to another by means of some agent such as a transporter or pore.
Identifier: GO:0065002
Synonyms: intracellular membrane translocation of a protein; intracellular protein membrane transport; intracellular protein transport across a membrane
Parent terms: is a intracellular protein transport; is a protein transmembrane transport
Child terms with annotated genes: SRP-dependent cotranslational protein targeting to membrane, translocation (7); protein import into peroxisome matrix, translocation (2); post-translational protein targeting to membrane, translocation (6); protein transmembrane import into intracellular organelle (33)
Aspect: biological process
Evidence codes: IEA electronic annotation

Genes annotated directly (1):
- C2CD5 (C2 calcium dependent domain containing 5): involved in, IEA

Further genes annotated to more specific terms (44):
A0A3Q1N2B6, A0AAF6YN83, A0ABI0NSY0, DNAJC19, G1K1D0, GRPEL1, GRPEL2, HSPA4, HSPA5, LOC615521, LONP2, PAM16, PEX10, PEX12, PEX13, PEX14, PEX2, PEX26, PEX5, PEX6, PEX7, ROMO1, SEC61A1, SEC61A2, SEC61G,
SEC62, SEC63, SRP14, SRP54, TIMM17A, TIMM17B, TIMM21, TIMM23, TIMM44, TIMM50, TOMM20, TOMM20L, TOMM22, TOMM40, TOMM40L, TOMM7, TRAM1, TRAM1L1, TRAM2
